cell cycle progression through the G1/S phase transition: delayed (galactose)
Saccharomyces cerevisiae S288C, Saccharomyces Genome Database phenotype annotations

Parent terms: is a cell cycle progression through the G1/S phase transition: delayed

Genes whose perturbation gives this phenotype (1):
- RIO1 (protein kinase RIO1): repressible, classical genetics, galactose induction of the TEV protease causes cleavage and subsequent nuclear depletion of Rio1p PMID:25851096
